Clavicular pseudarthrosis
Homo sapiens, Human Phenotype Ontology gene annotations

A developmental defect in a the clavicule leading to bending and pathologic fracture, with inability to form a normal bony callus with subsequent fibrous nonunion, leading to the pseudarthrosis (or false joint).

Identifier: HP:0034187
Parent terms: is a Abnormal clavicle morphology

Genes with this phenotype in their diseases (2):
- TRPV4 (transient receptor potential cation channel subfamily V member 4): metatropic dysplasia (OMIM:156530, 1/2)
- MBD5 (methyl-CpG binding domain protein 5): intellectual developmental disorder, autosomal dominant 1 (OMIM:156200, 1/2)
